Organism: Homo sapiens
Source: Human Phenotype Ontology gene annotations

Genes with this phenotype in their diseases (3):
- CACNA1H (calcium voltage-gated channel subunit alpha1 H): hyperaldosteronism, familial, type IV (OMIM:617027, 5/5)
- CYP11B1 (cytochrome P450 family 11 subfamily B member 1): Familial hyperaldosteronism type I (ORPHA:403, frequent)
- CYP11B2 (cytochrome P450 family 11 subfamily B member 2): Familial hyperaldosteronism type I (ORPHA:403, frequent)

Phenotype: Elevated aldosterone:renin ratio
The ratio of aldosterone concentration to renin concentration is above the upper limit of normal. If aldosterone is expressed in ng/dl and plasma renin activity is expressed as ng/ml/hr, then values above 20 with aldosterone level above 15 are considered indicative of primary aldosteronism.
Identifier: HP:6000318
Parent terms: is a Abnormality of renin-angiotensin system
